Set: Paget Disease
Species: Homo sapiens
Database: Harmonizome dataset DisGeNET Gene-Disease Associations
Link: https://www.disgenet.org/browser/0/1/0/C1275217
Set type: disease
Association: gene-disease associations curated from genetic association studies
Measurement: genetic association by data aggregation from genome-wide association and other genetic association studies

Genes (131):
- CASP8AP2 (caspase 8 associated protein 2)
- TNFRSF11A (TNF receptor superfamily member 11a)
- TNFRSF11B (TNF receptor superfamily member 11b)
- KRT8 (keratin 8)
- SMUG1 (single-strand-selective monofunctional uracil-DNA glycosylase 1)
- CXCR6 (C-X-C motif chemokine receptor 6)
- GJA1 (gap junction protein alpha 1)
- ADRA2B (adrenoceptor alpha 2B)
- IL3 (interleukin 3)
- BRCA2 (BRCA2 DNA repair associated)
- PIK3CG (phosphatidylinositol-4,5-bisphosphate 3-kinase catalytic subunit gamma)
- CAMP (cathelicidin antimicrobial peptide)
- MRNIP (MRN complex interacting protein)
- TUBB3 (tubulin beta 3 class III)
- BIRC6 (baculoviral IAP repeat containing 6)
- CDK4 (cyclin dependent kinase 4)
- ERBB2 (erb-b2 receptor tyrosine kinase 2)
- TP73 (tumor protein p73)
- MMP19 (matrix metallopeptidase 19)
- PIK3CD (phosphatidylinositol-4,5-bisphosphate 3-kinase catalytic subunit delta)
- PIK3CB (phosphatidylinositol-4,5-bisphosphate 3-kinase catalytic subunit beta)
- EGFR (epidermal growth factor receptor)
- MMP12 (matrix metallopeptidase 12)
- ARID2 (AT-rich interaction domain 2)
- CD163 (CD163 molecule)
- MMP7 (matrix metallopeptidase 7)
- CCL2 (C-C motif chemokine ligand 2)
- BEST1 (bestrophin 1)
- VTCN1 (V-set domain containing T cell activation inhibitor 1)
- LPAR2 (lysophosphatidic acid receptor 2)
- CD274 (CD274 molecule)
- LIAT1 (ligand of ATE1)
- FSIP2 (fibrous sheath interacting protein 2)
- PIGN (phosphatidylinositol glycan anchor biosynthesis class N)
- DCSTAMP (dendrocyte expressed seven transmembrane protein)
- TRIP6 (thyroid hormone receptor interactor 6)
- ARHGAP24 (Rho GTPase activating protein 24)
- PIP (prolactin induced protein)
- FOS (Fos proto-oncogene, AP-1 transcription factor subunit)
- RIN3 (Ras and Rab interactor 3)
- IL23A (interleukin 23 subunit alpha)
- PDPN (podoplanin)
- SSTR4 (somatostatin receptor 4)
- PIK3CA (phosphatidylinositol-4,5-bisphosphate 3-kinase catalytic subunit alpha)
- BCL2 (BCL2 apoptosis regulator)
- CD276 (CD276 molecule)
- DPYS (dihydropyrimidinase)
- CTNNB1 (catenin beta 1)
- SLC25A43 (solute carrier family 25 member 43)
- VDR (vitamin D receptor)
- DMD (dystrophin)
- RAF1 (Raf-1 proto-oncogene, serine/threonine kinase)
- ADRA1A (adrenoceptor alpha 1A)
- VCP (valosin containing protein)
- IL6 (interleukin 6)
- FOXA1 (forkhead box A1)
- STAT5A (signal transducer and activator of transcription 5A)
- GTF2H1 (general transcription factor IIH subunit 1)
- LDHA (lactate dehydrogenase A)
- TERT (telomerase reverse transcriptase)
- ESR1 (estrogen receptor 1)
- AR (androgen receptor)
- GATA3 (GATA binding protein 3)
- TNFSF11 (TNF superfamily member 11)
- CCL20 (C-C motif chemokine ligand 20)
- UVRAG (UV radiation resistance associated)
- MYB (MYB proto-oncogene, transcription factor)
- AKT1 (AKT serine/threonine kinase 1)
- TAF2 (TATA-box binding protein associated factor 2)
- MAPK1 (mitogen-activated protein kinase 1)
- XRCC1 (X-ray repair cross complementing 1)
- KRT19 (keratin 19)
- KHDRBS1 (KH RNA binding domain containing, signal transduction associated 1)
- ZNF687 (zinc finger protein 687)
- RB1 (RB transcriptional corepressor 1)
- EGF (epidermal growth factor)
- PTK2 (protein tyrosine kinase 2)
- CEACAM3 (CEA cell adhesion molecule 3)
- SQSTM1 (sequestosome 1)
- BGLAP (bone gamma-carboxyglutamate protein)
- CEBPB (CCAAT enhancer binding protein beta)
- CEACAM5 (CEA cell adhesion molecule 5)
- NUP62 (nucleoporin 62)
- EDNRA (endothelin receptor type A)
- CTAG1A (cancer/testis antigen 1A)
- MSH2 (mutS homolog 2)
- ATF7 (activating transcription factor 7)
- GPR42 (G protein-coupled receptor 42)
- MUC1 (mucin 1, cell surface associated)
- CDKN2A (cyclin dependent kinase inhibitor 2A)
- CDH1 (cadherin 1)
- NEU1 (neuraminidase 1)
- CTAG1B (cancer/testis antigen 1B)
- CCL17 (C-C motif chemokine ligand 17)
- NUCLEOLIN (nucleolin multifunctional protein)
- BRS3 (bombesin receptor subtype 3)
- DCTN4 (dynactin subunit 4)
- CEACAM7 (CEA cell adhesion molecule 7)
- KRT7 (keratin 7)
- TAF12 (TATA-box binding protein associated factor 12)
- ZHX2 (zinc fingers and homeoboxes 2)
- NUP205 (nucleoporin 205)
- CCND1 (cyclin D1)
- IL6ST (interleukin 6 cytokine family signal transducer)
- ACKR3 (atypical chemokine receptor 3)
- LITAF (lipopolysaccharide induced TNF factor)
- DKK1 (dickkopf Wnt signaling pathway inhibitor 1)
- NEURL1 (neuralized E3 ubiquitin protein ligase 1)
- KRT20 (keratin 20)
- OPTN (optineurin)
- CKAP4 (cytoskeleton associated protein 4)
- DLC1 (DLC1 Rho GTPase activating protein)
- PML (PML nuclear body scaffold)
- CSF2 (colony stimulating factor 2)
- CASR (calcium sensing receptor)
- MRC1 (mannose receptor C-type 1)
- MAPK3 (mitogen-activated protein kinase 3)
- AHR (aryl hydrocarbon receptor)
- IL4 (interleukin 4)
- KMT2C (lysine methyltransferase 2C)
- MUC5AC (mucin 5AC, oligomeric mucus/gel-forming)
- TP53 (tumor protein p53)
- PSG2 (pregnancy specific beta-1-glycoprotein 2)
- PTH (parathyroid hormone)
- WNT1 (Wnt family member 1)
- CXCR4 (C-X-C motif chemokine receptor 4)
- SLC45A3 (solute carrier family 45 member 3)
- TP63 (tumor protein p63)
- CALCA (calcitonin related polypeptide alpha)
- RPE65 (retinoid isomerohydrolase RPE65)
- CTLA4 (cytotoxic T-lymphocyte associated protein 4)
